Organism: Mus musculus
Source: miEAA, GO Annotations indirect mature

microRNAs (38):
- mmu-miR-129-1-3p
- mmu-miR-129-2-3p
- mmu-miR-136-5p
- mmu-miR-15a-5p
- mmu-miR-181a-5p
- mmu-miR-1843a-5p
- mmu-miR-1843b-5p
- mmu-miR-1896
- mmu-miR-193a-3p
- mmu-miR-193b-3p
- mmu-miR-24-3p
- mmu-miR-26a-5p
- mmu-miR-298-5p
- mmu-miR-3057-5p
- mmu-miR-3064-5p
- mmu-miR-3066-5p
- mmu-miR-3067-5p
- mmu-miR-3085-3p
- mmu-miR-3098-5p
- mmu-miR-30e-5p
- mmu-miR-340-5p
- mmu-miR-3470a
- mmu-miR-34b-5p
- mmu-miR-434-3p
- mmu-miR-453
- mmu-miR-5103
- mmu-miR-5107-5p
- mmu-miR-546
- mmu-miR-592-5p
- mmu-miR-665-3p
- mmu-miR-669n
- mmu-miR-688
- mmu-miR-706
- mmu-miR-764-3p
- mmu-miR-7a-5p
- mmu-miR-7b-5p
- mmu-miR-871-5p
- mmu-miR-878-3p

microRNA set: catalytic activity (GO:0003824)
